# malignant hypertension

Organism: Xenopus laevis
Source: Alliance of Genome Resources disease annotations
Evidence codes: IEA electronic annotation

A hypertension that is characterized by rapid onset of extremely high blood pressure.

Associated genes (2):
- adm.S (adrenomedullin S homeolog): marker via orthology, IEA based on ADM (Hsa)
- adm.L (adrenomedullin L homeolog): marker via orthology, IEA based on ADM (Hsa)

Identifier: DOID:10824
Parent terms: is a hypertension
